# Rhizomelic chondrodysplasia punctata type 1

Organism: Homo sapiens
Source: Enrichr library Rare Diseases GeneRIF ARCHS4 Predictions
Set type: genes associated with a disease
Resource: https://www.ncbi.nlm.nih.gov/gene/about-generif

Genes (200):
ABCE1 ACLY AFG3L2 AHCY ALDH18A1 ANAPC1 AP2B1 ARHGAP11A ASCC3 ATAD2 BLTP2 BPNT2 BTBD1 BUB1B CAD CANX CAPRIN1 CBX3 CCDC47 CCNA2 CCT3 CCT4 CCT5 CCT6A CCT7
CDC25A CHD4 CHML CKAP5 CLIC4 CLTC CNOT1 CSE1L CTNNA1 CTNNAL1 CTNNB1 DDX21 DESI2 DHX15 DHX9 DLAT ECPAS EEF1G EEF2 EIF3A EIF3B EIF4B EIF4G1 EIF4G2 EIF4H
EPRS1 ETF1 FAM168B FUBP3 FXR1 G3BP1 G3BP2 GANAB GART GCN1 GDI2 GTF2I HDGF HDLBP HEATR1 HECTD1 HNRNPA1 HNRNPA2B1 HNRNPA3 HNRNPK HNRNPL HNRNPU HS2ST1 HSPA8 HSPA9
HSPD1 HUWE1 IARS1 IARS2 ICE1 ICMT ILF3 IMPDH2 INCENP IPO5 IPO7 JPT2 KDM1A KIF5B KIFC1 KPNB1 KTN1 LARP4 LMAN1 LMNB1 LMNB2 LRPPRC LRRC59 MCM2 MCM3
MCM4 MDN1 MED14 MIB1 MLEC MTOR NAA50 NAP1L1 NCAPD2 NCAPG2 NDC1 NONO NOP9 NPM1 NRAS NSUN2 NUCKS1 NUDT21 NUP153 NUP205 OPA1 PABPC4 PAICS PANK3 PARP1
PDCD11 PDIA6 PES1 PHKA1 PKM POFUT1 POLA1 PPIA PPP1CC PRDX6 PRKDC PRPF8 PRPS1 PTPN11 RACGAP1 RAD23B RBM12 RCC1 RCC2 RCN1 RPL4 RPRD1A RRM1 SACS SENP3
SEPTIN2 SERBP1 SLC16A1 SMARCA5 SMARCC1 SMARCD1 SMC4 SND1 SNRNP200 SPAG5 SRSF1 SSRP1 STARD7 STIP1 STT3B SUPT16H SYNCRIP TARS1 TEAD1 TFDP1 TM9SF3 TMPO TNPO1 TOMM20 TOPBP1
TPX2 TRIM28 TRIP12 TSR1 UBA2 UBE2E1 UBE3C UBFD1 UBQLN1 UGGT1 USO1 USP5 VCP VDAC1 WDR3 WDR5 WWC2 XPO1 XPO5 XPOT XRCC5 XRCC6 YBX1 YES1 ZNF664
